calcium activated phospholipid scrambling
Danio rerio, Gene Ontology annotations

The movement of a population of phospholipid molecules from one leaflet of the plasma membrane bilayer to the opposite leaflet as a result of a calcium stimulus.

Identifier: GO:0061588
Parent terms: is a plasma membrane phospholipid scrambling
Child terms with annotated genes: calcium activated phosphatidylserine scrambling (2); calcium activated phosphatidylcholine scrambling (1)
Aspect: biological process
Evidence codes: IBA biological aspect of ancestor

Genes annotated directly (1):
- ano7 (anoctamin 7): involved in, IBA

Further genes annotated to more specific terms (2):
- ano6 (anoctamin 6)
- ano9b (anoctamin 9b)
